# gemfibrozil CTD 00007055

Organism: Homo sapiens
Source: Enrichr library DSigDB
Set type: genes related to a drug: targets, kinase assay hits, perturbation signatures and literature links
Resource: http://tanlab.ucdenver.edu/DSigDB/DSigDBv1.0/

Genes (33):
NR1H2, IL1B, PPARD, AHR, CYP2C9, RARA, CYP1A2, NR5A1, ABCA1, IFNG, CYP7A1, CEBPB, NR2F1, APOB, PPARA, ABCC4, RARG, APOA1, LPL, NOS2, SLCO1B1, CYP3A4, RARB, AKR1B10, RORA,
JUN, PPARG, RXRA, NR1H3, UGT1A1, SERPINE1, CYP2C8, NR5A2
